# developmental and epileptic encephalopathy, 11

Organism: Homo sapiens
Source: GenCC gene-disease validity submissions

Genes (1):
- SCN2A (sodium voltage-gated channel alpha subunit 2): definitive (autosomal dominant, Ambry Genetics); strong (autosomal dominant, Labcorp Genetics (formerly Invitae)) PMID:15028761 PMID:23935176; definitive (autosomal dominant, G2P) PMID:15028761 PMID:15301839

Identifier: MONDO:0013388
